# abnormal urine protein level

Organism: Mus musculus
Source: Mouse Genome Informatics, Mammalian Phenotype annotations of single-gene genotypes

anomaly in the amount of protein in the urine

Genes whose perturbation gives this phenotype (4):
- Ccr2 (C-C motif chemokine receptor 2): Ccr2<tm1.1(CCR2)Rodb>/Ccr2<tm1.1(CCR2)Rodb> PMID:23986513
- Coro2b (coronin, actin binding protein, 2B): Coro2b<tm1(KOMP)Wtsi>/Coro2b<tm1(KOMP)Wtsi> PMID:29162887
- Mir192 (microRNA 192): Mir192<tm1.1Rnat>/Mir192<tm1.1Rnat> PMID:23649518
- F2r (coagulation factor II thrombin receptor): F2r<tm1Ajc>/F2r<tm1Ajc> PMID:25460576

Further genes annotated to more specific terms (173):
Fas Ncf2 Fermt1 Lama5 Lat Grm1 Lgmn Lepr Whamm Hsd17b11 Mgat2 Scgb1a1 Myh9 Clic5 Pygm Ccdc198 pru2 Gipc1 Magi2 Gne Tgfb2 Lyn Galnt11 Igk Ace
Stat3 Hpx Nos3 Comt Asb4 Kctd1 chohr3 Gata5 Ikzf3 Arhgdia Ins2 Actn4 Ptprc Ermp1 Ddr1 Prkaca Ar Rassf5 Rubcn Nfe2l2 Kirrel1 Bloc1s5 Cd59a Glis2 Lhcgr
Rnl20 Gprc5a Hprt1 Tnfrsf13b Pde8b Scarb2 Esr1 Myo9a Trpv1 Clcn5 Tnfaip2 Agt Cd2ap Gas6 Rnl11 Cd55 Pdss2 Adipoq Cd59b Col4a4 Tnip1 Man2a1 Clmp Rtn3 Poc1a
Syce1 Pik3c2a P4htm Fcgr2b Pdgfb Vsig4 Crim1 Lamb2 Lcat Rrm2b urehr1 C1galt1 Ccni Abcc2 Fgl2 Bsg Myo1e Ccr1 Wt1 Sdccag8 Cybb Htr3a Xpnpep1 Col4a5 Sirt1
Corin Cyp11b1 Lrp2 Gstk1 Gadd45a Ido1 Cdkn1a Apela Ano1 Klk14 Mafb Gprc6a Was Fasl Syk Alms1 Mas1 pru1 Agpat1 Mpv17 Nphs1 Tns2 Stat5b Trim21 Lrrk2
Serpine1 Vezt Scube3 H2-Ab1 Mark2 Tpcn1 Pedm32 Gramd1c Cyp19a1 Nphs2 C3 Tcra Nek7 Smarcal1 Lep Cfh Hpse2 Stk39 Umod Mocs2 Rhpn1 Slc4a5 Ifng Hps4 Scamp5
Stk36 Cxcr3 Cd151 Arfip2 Bbs10 Itsn2 Wtip Mir204 Cd1d1 Ercc1 Lcn2 Prkdc Cdkn1c Adck5 Gt(ROSA)26Sor B4galt1 Scarf1 Mta2 Kit bh Ampd2 Col4a3 Col4a1

Identifier: MP:0006315
Synonyms: abnormal kidney protein excretion; abnormal renal protein excretion
Parent terms: is a abnormal urine homeostasis
Child terms with annotated genes: increased urine protein level (157); decreased urine protein level (12); abnormal urine hormone level (5); abnormal urine albumin level (3); abnormal urine lipocalin 2 level (1); abnormal urine HAVCR1 level (1)
